GO term: cytoskeletal motor regulator activity
Species: Aspergillus nidulans FGSC A4
Database: Gene Ontology annotations
Description: Binds to and modulates the activity of a motor protein.
Identifier: GO:0140659
Parent terms: is a molecular function regulator activity
Aspect: molecular function
Evidence codes: IBA biological aspect of ancestor

Genes annotated directly (1):
- ANIA_00267 (putative calmodulin): enables, IBA
